Gene set: {obsessive-compulsive disorder}
Species: Homo sapiens
Database: Harmonizome dataset OMIM Gene-Disease Associations
Description: An anxiety disorder characterized by recurrent, persistent obsessions or compulsions. Obsessions are the intrusive ideas, thoughts, or images that are experienced as senseless or repugnant. Compulsions are repetitive and seemingly purposeful behavior which the individual generally recognizes as senseless and from which the individual does not derive pleasure although it may provide a release from tension. (Experimental Factor Ontology, EFO_0004242)
Link: http://www.omim.org/entry/164230
Set type: phenotype
Association: gene-phenotype associations by literature evidence for phenotype-causing gene mutations
Measurement: association by literature curation

Genes (1):
SLC6A4
